GO Molecular Function Annotations 2023
Organism: Homo sapiens
Source: Harmonizome
curated annotations of genes with molecular functions

## D-aspartate oxidase activity
Catalysis of the reaction: D-aspartate + H2O + O2 = oxaloacetate + NH3 + hydrogen peroxide. (Gene Ontology, GO_0008445)
Genes: DDO

## kynurenine-glyoxylate transaminase activity
Catalysis of the reaction: L-kynurenine + glyoxylate = 4-(2-aminophenyl)-2,4-dioxobutanoate + glycine. (Gene Ontology, GO_0047315)
Genes: AADAT, KYAT3

## histidine-tRNA ligase activity
Catalysis of the reaction: ATP + L-histidine + tRNA(His) = AMP + diphosphate + L-histidyl-tRNA(His). (Gene Ontology, GO_0004821)
Genes: HARS1, HARS2

## serotonin:sodium:chloride symporter activity
Catalysis of the transfer of a solute or solutes from one side of a membrane to the other according to the reaction: serotonin(out) + Na+(out) = serotonin(in) + Na+(in). (Gene Ontology, GO_0005335)
Genes: SLC18A1, SLC18A2, SLC6A4

## cholestanetriol 26-monooxygenase activity
Catalysis of the reaction: 5-beta-cholestane-3-alpha,7-alpha,12-alpha-triol + NADPH + O2 = 5-beta-cholestane-3-alpha,7-alpha,12-alpha,26-tetraol + NADP+ + H2O. (Gene Ontology, GO_0047749)
Genes: CYP27A1

## (S)-2-(5-amino-1-(5-phospho-D-ribosyl)imidazole-4-carboxamido) succinate lyase (fumarate-forming) activity
Catalysis of the reaction: (S)-2-(5-amino-1-(5-phospho-D-ribosyl)imidazole-4-carboxamido)succinate = fumarate + 5-amino-1-(5-phospho-D-ribosyl)imidazole-4-carboxamide. (Gene Ontology, GO_0070626)
Genes: ADSL

## dCTP diphosphatase activity
Catalysis of the reaction: dCTP + H2O = dCMP + diphosphate. (Gene Ontology, GO_0047840)
Genes: DCTPP1

## glycerophosphodiester phosphodiesterase activity
Catalysis of the reaction: a glycerophosphodiester + H2O = an alcohol + sn-glycerol 3-phosphate. (Gene Ontology, GO_0008889)
Genes: ENPP6, GDE1, GDPD2, GDPD4, GDPD5

## guanosine-3',5'-bis(diphosphate) 3'-diphosphatase activity
Catalysis of the reaction: guanosine 3',5'-bis(diphosphate) + H2O = guanosine 5'-diphosphate + diphosphate. (Gene Ontology, GO_0008893)
Genes: HDDC3

## diacylglycerol cholinephosphotransferase activity
Catalysis of the reaction: CDP-choline + 1,2-diacylglycerol = CMP + a phosphatidylcholine. (Gene Ontology, GO_0004142)
Genes: CDS1, CEPT1, CHPT1

## CoA carboxylase activity
Catalysis of the joining of a carboxyl group to a molecule that is attached to CoA, with the concomitant hydrolysis of the diphosphate bond in ATP or a similar triphosphate. (Gene Ontology, GO_0016421)
Genes: ACACA, ACACB, MCCC1, MCCC2, PCCA, PCCB

## Met1-linked polyubiquitin deubiquitinase activity
Genes: CYLD

## cGMP-stimulated cyclic-nucleotide phosphodiesterase activity
Catalysis of the reaction: nucleoside 3',5'-cyclic phosphate + H2O = nucleoside 5'-phosphate; catalytic activity is increased in the presence of cGMP. (Gene Ontology, GO_0004118)
Genes: PDE10A, PDE11A, PDE2A

## biotin-[acetyl-CoA-carboxylase] ligase activity
Catalysis of the reaction: ATP + biotin + apo-(acetyl-CoA:carbon-dioxide ligase (ADP forming)) = AMP + diphosphate + (acetyl-CoA:carbon-dioxide ligase (ADP forming)). (Gene Ontology, GO_0004077)
Genes: HLCS

## succinate-CoA ligase (GDP-forming) activity
Catalysis of the reaction: GTP + succinate + CoA = GDP + succinyl-CoA + phosphate. (Gene Ontology, GO_0004776)
Genes: SUCLG1, SUCLG2

## inositol diphosphate tetrakisphosphate kinase activity
Genes: IP6K1, IP6K2, IP6K3

## sterol 5-alpha reductase activity
Catalysis of the removal of a C-5 double bond in the B ring of a sterol. (Gene Ontology, GO_0009917)
Genes: SRD5A2

## holo-[acyl-carrier-protein] synthase activity
Catalysis of the reaction: CoA + substrate-serine = adenosine 3',5'-bisphosphate + substrate-serine-4'-phosphopantetheine. The transfer of the 4'-phosphopantetheine (Ppant) co-factor from coenzyme A to the hydroxyl side chain of the serine residue of acyl- or peptidyl-carrier protein (ACP or PCP) to convert them from the apo to the holo form. (Gene Ontology, GO_0008897)
Genes: AASDHPPT

## deoxyribodipyrimidine photo-lyase activity
Catalysis of the reaction: cyclobutadipyrimidine (in DNA) = 2 pyrimidine residues (in DNA). This reaction represents the reactivation of irradiated DNA by light. (Gene Ontology, GO_0003904)
Genes: CRY1, CRY2

## L-pipecolate oxidase activity
Catalysis of the reaction: L-pipecolate + O(2) = 2,3,4,5-tetrahydropyridine-2-carboxylate + H(2)O(2) + H(+). Delta1-piperideine-6-carboxylate is also known as 2,3,4,5-tetrahydropyridine-2-carboxylate. (Gene Ontology, GO_0050031)
Genes: PIPOX

## methylmalonyl-CoA mutase activity
Catalysis of the reaction: (R)-methylmalonyl-CoA = succinyl-CoA. (Gene Ontology, GO_0004494)
Genes: MMUT

## fumarylacetoacetase activity
Catalysis of the reaction: 4-fumarylacetoacetate + H(2)O = acetoacetate + fumarate + H(+). (Gene Ontology, GO_0004334)
Genes: FANCA

## methylcytosine dioxygenase activity
Catalysis of the reaction: methylcytosine + 2-oxoglutarate + O2 = 5-hydroxymethylcytosine + succinate + CO2. (Gene Ontology, GO_0070579)
Genes: ALKBH1, TET1, TET2, TET3

## ribitol beta-1,4-xylosyltransferase activity
Genes: RXYLT1

## alkyl hydroperoxide reductase activity
Catalysis of the reaction: octane hydroperoxide + NADH + H+ = H2O + NAD+ + 1-octanol. (Gene Ontology, GO_0008785)
Genes: PRDX3

## malonyl-CoA decarboxylase activity
Catalysis of the reaction: malonyl-CoA = acetyl-CoA + CO2. (Gene Ontology, GO_0050080)
Genes: MLYCD

## glutamate-ammonia ligase activity
Catalysis of the reaction: L-glutamate + ATP + NH(4)(+) = L-glutamine + ADP + 2 H(+) + phosphate. (Gene Ontology, GO_0004356)
Genes: GLUL, LGSN

## acetate-CoA ligase activity
Catalysis of the reaction: ATP + acetate + CoA = AMP + diphosphate + acetyl-CoA. (Gene Ontology, GO_0003987)
Genes: ACSS1, ACSS2, ACSS3

## delta24(24-1) sterol reductase activity
Catalysis of the reaction: ergosterol + NADP(+) = ergosta-5,7,22,24(24(1))-tetraen-3beta-ol + H(+) + NADPH. (Gene Ontology, GO_0000246)
Genes: DHCR24

## leukotriene-B4 20-monooxygenase activity
Catalysis of the reaction: (6Z,8E,10E,14Z)-(5S,12R)-5,12-dihydroxyicosa-6,8,10,14-tetraenoate + NADPH + H+ + O2 = (6Z,8E,10E,14Z)-(5S,12R)-5,12,20-trihydroxyicosa-6,8,10,14-tetraenoate + NADP+ + H2O. (Gene Ontology, GO_0050051)
Genes: CYP4A11, CYP4F12, CYP4F2, CYP4F3

